# PMC2612938__F2

Organism: Homo sapiens
Source: Harmonizome dataset PFOCR Pathway Figure Associations 2024
Set type: pathway
Association: protein-pathway associations extracted from figures in published literature
Measurement: association by literature curation

Pathways by which Mgrn1-mediated ubiquitination could modulate melanocortin receptor regulation of pigment production and energy metabolism (Pathway Figure Optical Character Recognition, )

Genes (7):
- AGRP (agouti related neuropeptide)
- ATM (ATM serine/threonine kinase)
- MGRN1 (mahogunin ring finger 1)
- ATRN (attractin)
- MC4R (melanocortin 4 receptor)
- MC1R (melanocortin 1 receptor)
- MC3R (melanocortin 3 receptor)

Study: PMC2612938
Link: https://pfocr.wikipathways.org/figures/PMC2612938__F2.html
